# Rett Syndrome

Organism: Homo sapiens
Source: Enrichr library GeDiPNet 2023
Set type: genes associated with a disease
Resource: http://gedipnet.bicnirrh.res.in/

Genes (9):
CDKL5 EGR2 FOXG1 GABBR2 MECP2 NTNG1 PTPN1 RHOBTB2 STXBP1
